pyramidal layer of taenia tecta
Mus musculus (genes given as human orthologs), Harmonizome dataset Allen Brain Atlas Adult Mouse Brain Tissue Gene Expression Profiles

Set type: tissue
Association: gene-tissue associations by differential expression of gene across tissues
Measurement: gene expression by in situ hybridization

High expression (1103):
ABCC6, RAB39B, PUS3, ZNF382, CCL5, PPARA, TXNDC17, STRA13, GTPBP4, PAN2, PGAP1, PKP4, DMXL2, FBXO48, PTPN1, CLCN2, CHN1, TATDN3, TMEM69, GUF1, POLD1, A3GALT2, MYH10, IFNGR2, ALDH3A1,
GADD45G, ATXN3, PCDHA13, CHAC2, OCEL1, NMUR2, MKRN2OS, ISG20L2, LIPF, SERPINA12, SLC49A4, PRKCE, SH2D6, METTL5, WDR25, TRMT1, ANGPTL4, CLHC1, ATPAF2, GPR65, GPR3, ENTPD8, RDH12, SOX17, SLC22A2,
ARHGEF28, GAL3ST2, PCDHGB1, STON1, BBS1, SPATA33, PRF1, MAP2K2, LARGE2, DUSP2, SERPINB13, OR52B2, NFIB, OR4K1, NIPAL3, ACYP1, CBL, METAP1, CDH16, C9orf43, ENPP4, SLC9B1, BECN1, IGSF1, NR0B2,
OSBPL11, MAP3K2, SH3TC2, PPP6C, SCP2D1, GJB4, TCEANC, GBGT1, STXBP5, RALGPS1, ZBED5, KANK1, ATP5MC1, NUP210L, MCTP1, NCKAP1, SLC38A5, GPATCH8, LRRC25, PSMA8, MATCAP1, ANKRD17, RNF183, HNRNPU, ATF5,
LRRC15, SEMA3A, CD19, GNPNAT1, NLGN3, IFT52, KRT17, AFG1L, MLLT11, MARCHF11, FBXO47, ASTL, MED9, ROCK2, GKN1, TMED7, TENT4B, AMBP, CLEC4A, HEPHL1, VAC14, ITGB3BP, GDF15, LRCH4, C1QTNF3,
MAMSTR, RIPOR3, MYDGF, OSTN, SLCO4C1, SLC39A2, XRCC2, QRFPR, STON2, DDX6, ORMDL2, HOXD13, WNT5B, LTBP1, GPRC5A, CSN3, FTMT, PSME3, PIERCE1, CCL13, KCNG2, H3C15, DHX9, TGDS, CHST6,
CCAR1, CST6, DDR2, MRGPRD, CKLF, NSUN3, ZDHHC11, PNPLA5, FGFBP1, INTS10, MED21, COX15, PLPBP, ZNHIT2, HES1, SLC45A2, DUT, TMEM87A, ERI1, CD274, STXBP5L, INHBC, SLC25A21, HOXB4, TDRD6,
R3HDML, SMIM7, STX7, RABIF, BET1, TOMM40, PRR15L, VGLL1, COX7A1, ETFBKMT, LRIT1, FBXL3, MRE11, ADCK5, HAT1, HHATL, SLC25A14, MTMR6, TBC1D12, CATSPERD, POLR1H, PLCH1, TFPI2, CYP2C18, SCYL3,
CDKN3, KPNA7, TMEM82, SLC37A4, EMC2, SERPINA5, AQP8, PTX4, TARBP2, CYSLTR2, TEKT3, TMEM127, SPTAN1, LYZL1, RABGAP1, CEACAM19, ASPM, MMP21, DCSTAMP, GBP2, RBM45, ZNF266, TIPE1, KCND1, ADAMTS7,
WDR33, SLC24A4, MXD4, EMP1, CIMIP5, ZNF778, TRAPPC3L, LAS1L, GULP1, SMNDC1, OR1Q1, IL5RA, ALKBH1, PPP1R35, BRF2, ZNF518A, ARPC1A, ENDOG, COPZ1, TAFA2, CERS3, TCF15, SLC13A1, PM20D2, C18ORF21,
BDNF, ELF3, MDC1, OC90, CENPO, TUBGCP5, SBF2, PTPRH, SLC44A5, CHMP6, CNTN1, TAAR6, RIMS4, RAB26, KCNK9, KCNJ6, ARRDC5, CSPP1, SLCO1A2, FUT9, CPSF1, PGGHG, AP1M2, PCNX4, FCER1G,
NIPSNAP1, TM9SF3, COG3, TMEM202, ZNF14, ARMC8, CFAP299, HAS2, DUOX1, MEI4, PSME4, SLC35D2, TAFA4, ACVR1C, SPATA25, NLGN1, CRIP1, PCDHA2, IGF1, ST3GAL5, ARHGAP42, OR1I1, ERBB3, ADCK1, FAR1,
FIGLA, PIK3AP1, PCNX2, RNF34, VSTM2B, C12orf60, DNAJC19, QSOX2, CCNYL1, PIK3C2A, CCDC73, KIAA0040, ASB15, ACSL4, TMEM126A, C8orf58, OR13J1, SELPLG, PRKX, KIAA0825, SP6, OR1N2, BAIAP2L2, UBE2K, TAP2,
FAM180A, ACBD4, TTLL6, ACTL6A, CCDC120, TBC1D14, SLC35F1, AMPD1, C7, P2RY1, TBC1D30, CD180, NXPE4, IPO5, SEMA3G, HAS1, TFF3, GNPTAB, NEUROG2, RAPSN, CS, FUT7, CTLA4, PCSK5, CSNK1G1,
SETDB2, RANBP9, SUN3, PRND, S100A4, CALR3, HOXA6, ANKS3, NCKAP1L, IQCF1, GZMA, GDPD4, CDH13, CYP2C9, GRK5, LDLRAD3, SF3B2, DNAL1, DLX4, PTPRG, TICAM1, ALX3, CCDC175, PPP1R3B, ATP13A1,
ASB11, TNIK, CHST9, DDIT3, ZNF667, PARP1, MARK4, UBE2U, SLC60A1, SLC12A1, C11orf91, CCER1, EGFL6, KLHL18, BANK1, IPO11, ARL13A, DENND1A, IL4I1, ZDHHC16, PCK1, DHRS9, GCAT, SYNGR1, FAM161A,
DYNLL1, CCN3, CLPB, FCN1, NIPA2, SLC3A2, RASGEF1A, WDR17, BICDL2, CFP, FTCD, REST, PI4K2B, IL36A, RASL12, HLA-A, PLB1, SERAC1, USP37, CPSF4L, BST1, SFRP4, TDRD7, C20orf173, SH3GLB2,
FSCN2, KAT2A, KRT75, ZFP2, STARD5, KLHL27, TFAP2E, OR2T6, MTF2, STMND1, SOX5, SPATA16, H2BW2, FBXL14, DDX18, PSMB4, GK2, HEBP2, CLRN3, NOXRED1, DNAH10, ZBTB41, RGS14, HOOK1, TP53I13,
ADAMTS13, OR8H1, IDS, DDX3Y, CHRNA10, HARS2, CSDE1, ZMAT1, PRDX2, KYAT1, TNFAIP3, IL5, ALPK1, SORCS2, DYM, PDE4A, STRA8, ING5, LDHA, ATP10B, EPHX2, FKTN, FIS1, ANKDD1B, CEP95,
SEMA4B, RUFY4, NAA25, CHRNA2, TSPAN31, MFAP5, SIRPB1, L3HYPDH, SLC35A3, BFSP2, TNN, WNT7A, HSPBP1, CLDN19, GSTM1, HILPDA, TATDN1, MAS1, RHOF, DYDC2, METTL8, GABRR2, GTPBP2, GNPDA2, SNCA,
ZNF518B, ISLR2, BMERB1, BMP3, AFM, POLR1D, PPP1R3D, ATG9B, CD3D, FER1L5, TRANK1, PDE1A, ANKRD39, MAT2A, IP6K1, GRIP1, ZBTB33, CALN1, LY9, ZMYM2, KRT82, WIF1, NCOA3, EFHC2, SNX14,
PRG3, CABIN1, TAS2R31, BCORL1, RNF103, DLG2, FAM76A, ZC4H2, DDX50, FAM3C, ESR2, PTER, GTF2H3, TAF5L, ZNF865, RBP3, OR4K5, GRK3, PRNP, APH1A, VSIG2, GLRA2, FRZB, TMEFF1, ADPRM,
ZNF428, MLANA, ITGB1BP2, HACL2, MYO3A, AIPL1, B3GNT3, AK5, B4GALT3, EIF2S1, PLPP7, LTO1, DNM1, FBXL19, MYCBP, RNF20, CREG2, SLC22A14, NDNF, CRY1, THRA, NUBPL, ZNF174, MATN2, TMEM245,
SYCP3, SYNE4, GPD1, KIF21B, UBE2Z, ARHGAP1, RAB2A, KIAA1328, TM4SF20, NHP2, UNC80, UXS1, SLC35F3, ELP4, SMTN, SSMEM1, TICRR, TINAGL1, ATP4B, GRB2, NME6, C5orf63, BTBD16, DCAF13, PPIL6,
POLR2D, NDST3, CNGB3, THPO, DEUP1, ACOT4, PM20D1, GNRH1, CACNG1, MAN1C1, LRP4, SIT1, OR1B1, BNC1, METTL1, TOR2A, NEIL2, RAPGEF1, TAS2R42, TM2D2, COX19, ASNSD1, CEP89, SNTA1, UBE2D3,
IL31RA, PSMB6, SCRT2, NMT2, TMEM181, ZNF182, UVSSA, RBM19, ISM1, SCRN3, CCND2, PORCN, TRAF1, CD22, JARID2, BMP2, NAGK, SAFB, OXTR, SLC43A3, ODAD2, PKN1, PGLS, THEMIS, OGFOD2,
LMAN1L, KRT15, PLIN3, LYPLAL1, SENP6, UTS2B, MIA3, LDB1, CD68, ZFP69, PCDHA1, QRICH1, FCHO2, BRWD1, LTK, LRP12, KPNA3, SFXN3, DNAJA4, TBPL1, NYNRIN, HYAL4, HIVEP3, PMPCA, ARID5A,
CUZD1, GDPD5, RHOH, DHFR, XKR4, YPEL1, LRRD1, TEX264, SLC25A29, CDH17, ZNF697, TYK2, IFI16, CDADC1, SCUBE2, CD177, MAPK12, AKAP14, ADIPOQ, SCAMP5, BDP1, RAPGEF5, TPO, ZNF729, VIT,
TSHR, AVL9, SCN3A, SIX5, ATG4A, PRKCG, WNT3, AKAP8, SAR1B, SETD5, RANBP17, PDGFC, HMOX1, ZNF503, TNFAIP2, LRRTM4, KCNJ3, GEMIN6, NIN, FAM227B, NTAQ1, PRPH2, PDZD8, AANAT, MED22,
TIA1, LBX1, ARPC3, CHRDL1, DOCK8, CNTNAP4, TYW5, EFHC1, LAMA4, EIF4B, CA1, CHST7, PLA2G4D, RAB44, RBM14, PPTC7, KIF2B, LNX2, ANO4, HECTD4, FOSL2, GXYLT1, OTUB2, PTBP2, OR5I1,
GCFC2, CYB5R2, KNTC1, KIAA0753, NRROS, GABPA, FTSJ3, C9orf40, CRKL, SYF2, SH2D5, TIMD4, RAPGEF6, GTF2A1, KCNH6, DHX40, SPOCK1, ZMYND15, MFGE8, RASEF, SMPD1, RPL15, PGAM1, ZFR, DOCK3,
WIPI2, NEK7, FGF2, FAM220A, MOV10, FBXW5, PPFIBP1, FAIM, SLC40A1, STAT2, ARL16, APOLD1, GPR152, B3GAT1, ZNF408, OR1L8, LIPT1, RSPO1, EPPIN, NRAP, LIN7A, PGLYRP3, TDRD1, HEATR5B, SLC35D4,
HMCN1, CCDC27, LMX1B, ETFB, AKR1C3, SRSF9, GP1BA, CTRC, TAS2R60, CHST4, MBD4, RGS7BP, PSMB5, ATP6V0C, WDR37, BIRC6, UNC45B, LYPD3, CWC25, TRA2A, CLDN8, SHISA7, ALDH9A1, OR7C1, SYT5,
MORN4, CIMAP1C, TRIM27, PCDHGA11, PPAN, TNFSF13B, H1-8, SETDB1, HSPH1, UBR3, BTAF1, CREBBP, TUBD1, DOHH, SIRT7, CLEC7A, USF3, NRCAM, ART3, HEATR1, FAM135B, RIPOR2, RAC3, NXPE2, MYOT,
NLGN2, GAS2L1, BACE2, UPF3A, NFYA, NDUFB9, SLC66A1, VPS72, PCDH19, HIVEP2, HOXD8, BLOC1S3, LGR6, SMIM14, SRPX2, HELT, PPP3R2, SMC4, ZNF365, RTKN2, ITPA, HNF4G, USP22, OIP5, TXNRD2,
PCGF6, MAN2C1, GSDMA, OR4Q3, NDST4, SP4, POLK, DAB1, C3orf18, S100G, GPR156, BTNL2, OR10S1, ARPC5, TCEAL6, CALHM4, UBXN2B, DEF8, SMARCA1, CHCHD3, IMPG2, DPP4, AP1G2, ZBTB26, BAK1,
ANKRD33B, KIF24, SRSF7, YAP1, PLOD2, ZMYM6, MARK3, TSPAN14, SAMD8, FZD10, NFXL1, SLC6A13, PNMA2, CNR1, OR4B1, RPAP1, FOXI1, MED23, BCL2A1, RNF223, MBTPS2, RHPN1, ETS2, SMURF2, C16orf96,
PDE6A, TMED6, ZNF420, PSMD11, KNG1, NR2C2, CTSA, CCDC159, RPE, CDH19, MAN1A1, ZFAND5, PNP, CXCL12, UGT2A1, ABR, PIF1, ZKSCAN2, ABHD5, GNG12, GDA, LYZL4, SEC11A, OBP2B, BAP1,
GSPT2, UBE2E3, GSC2, TTPAL, SYNJ2BP, ST7, SLC22A4, RALGAPB, PPRC1, CRELD1, RTN4IP1, CDC73, AP3M2, PTPMT1, WDR20, CDK13, LRRC3C, TMEM240, IVNS1ABP, XIRP1, DHX16, CASQ1, GIMAP8, DDX59, MCOLN1,
CHRD, NDUFC2, TAF9, TG, MMD, MRC1, SLITRK4, LYPD5, VPS54, PARVB, AGBL3, VDR, BPIFA3, KPNA2, ORC5, RAC1, FGF21, TBC1D19, WDR83, VCL, MCHR1, SLC7A7, ORAI1, CACNG8, SPTLC3,
CHRM1, REG1B, HTR1A, SHOC2, FABP4, DOK3, APOF, PSTPIP1, MICAL2, TEAD4, ADGRF4, NSG2, CCDC146, HSPA1L, TBK1, EPHA7, IGBP1, LPL, FHL2, PITPNM2, GRXCR2, IGF1R, SYT17, SLURP1, ABRA,
USP51, CEP112, PTP4A3, USP44, PPIG, CPNE7, CYP1B1, STYXL2, UCHL3, SYCE1, COL7A1, MAP3K14, TEX22, ZDHHC18, ERN2, KCNK16, DDB2, SLC13A2, CRYBG3, IRAG2, CRACDL, DCP1B, GCNT2, PRC1, PPIL1,
NCBP2, FRAS1, CCNC, MRNIP, KCNIP3, GDPD3, MELK, ADD1, CA7, PLEKHA2, PDSS2, GALNT16, PENK, MOV10L1, SNAPC2, SMARCAD1, NEURL1, SLC35A5, ABCB11, MYO5B, KLF13, COL6A1, CLK2, EIF5B, KCNG1,
ARMC10, RBPMS, TTC5, ABCB10, CRK, ACOT1, KRAS, UBQLN4, LAMP2, HPGD, UNC93A, MIER1, TTC28, HSPG2, TFF1, C4orf17, KCTD6, SGIP1, TAF6L, AMDHD1, AKAP7, SARS1, SLC41A1, WDR59, RASL10A,
GRIA1, FGA, RPH3AL

Low expression (497):
ECI1, PPP1R14D, SOX21, DCUN1D1, TRMO, FCRL1, LCAT, HMG20B, C1orf198, TEN1, ACER2, OTUD7B, OXNAD1, SLC41A2, SFTPD, NUDT17, SH2B2, METTL15, NOX3, EDN3, PNPLA7, SDSL, GNAT3, SAXO4, NKAPL,
MRGPRF, GREB1, C10orf71, TGIF2, NPL, PLEKHA4, TMEM258, TSFM, RNF170, DNAJC12, CIMIP2B, CYP1A2, TMC5, GTF2A1L, PROX2, HOXD3, REL, CDK2AP1, TFB1M, EIF2S3, TRIM42, YIPF6, DPY19L2, ROBO4, PARP16,
FAM89A, ACTL9, STAT4, ZFP92, ITPKB, FBXO40, ANKRD33, CPXCR1, CEP85, TMEM154, TMIGD1, APAF1, TSGA10IP, DBH, HPS6, UBE2R2, SHBG, GAS2, SAMD15, CENPL, TNNI2, TMEM150B, PNPLA3, TCF23, SIAE,
RNASE6, UCP3, KLHL1, SP1, KMT5A, DELE1, FLNC, LRRK1, FOXD2, TTLL7, H1-2, ZNF326, IL9R, PTPN22, STARD6, FADD, PTPRCAP, ADGRG2, NUMA1, CYREN, TAF7L, ESRP2, TTC24, TEX2, CD36,
LRG1, PDCD1LG2, MTUS1, ATP6V1G3, EGFLAM, RRAS, WNT10B, SNX7, MYORG, PSMB3, CFAP119, PFDN2, WDR64, LITAF, DCPH1, AMMECR1L, SPG7, SEPTIN1, IGFBP2, FMC1, SLFN12L, TAF1C, TMEM97, AFP, ZDHHC12,
C2CD3, OCA2, CHRM2, DGKK, GPLD1, SLC3A1, SLC29A4, CSRP3, PIM3, FCGBP, FANCA, ANGPT2, LNPK, LRRC39, PRSS36, IMPG1, CFAP52, HTR4, DNM3, MRPL54, SH2D3C, GPR87, EEA1, GJD2, NKAIN1,
AGTR2, HERC6, CYP4F2, TAOK2, UBAC1, LEPR, NAIF1, DOCK7, KIF26B, CDKN1B, HAS3, INSM2, ROMO1, ARL6IP6, LTB4R, NKPD1, CRISP1, ITK, LRRC32, GPAM, NUDT12, PHF10, EFEMP1, GGACT, ACTA1,
KCNA10, SLCO4A1, BDH2, IL21, EDF1, VAMP8, CETN1, TMEM59L, ARID4B, IL33, ESPNL, MTMR2, LCP1, PCIF1, GANC, DMC1, RNASE2, UPP1, TSEN2, OPA3, ZNF322, IGFALS, ANO10, G6PC3, SHH,
SOAT2, COL4A4, ELOA, ALS2CL, RCBTB1, HES6, CCL20, SNX9, M6PR, MCM5, RANBP10, TNS3, PSKH1, PSEN2, F5, PLEKHS1, LNX1, DUSP28, EFCAB9, POPDC2, MZT1, ADGRG3, LRRC75B, ACAP1, KRT34,
ANXA10, SHPRH, PTRHD1, CHDH, NMUR1, LAMB3, FLII, CCR7, TPD52L3, CFAP276, FETUB, KLB, TMEM208, ZFAND1, DTX3L, JUND, FAT1, KCNRG, TEX11, SCEL, IDI1, VSIG1, ITGA6, NR1I3, GCK,
OR2V2, TATDN2, FOLR1, OASL, CYSRT1, POLL, TBXT, GPR151, CD209, NDUFV3, SALL2, TMEM252, POU2AF1, IFNG, VARS2, PAQR7, TGFBR3, FGFBP3, HSPB6, ADGRE1, ABHD10, MAST4, CDH20, STAP2, KCTD18,
UTP11, AEN, ARHGAP24, ZNF280B, WDFY2, ADCYAP1, CLTB, CATSPER2, ATP2A3, CLEC18B, UBXN1, SHISAL2B, MGAT2, TPCN1, ELK3, NFKBIB, EAF1, SYAP1, IL12B, FAM124B, SCX, CCDC33, CYP2S1, IZUMO3, EXTL2,
YARS1, BRAT1, TNFSF12, BPHL, PGAP6, PGM3, SELENON, CDH22, BORCS8, EI24, HPS3, CDCP2, DEF6, SPIRE2, ALX1, PXN, TMEM204, C1QTNF12, ADTRP, ACBD6, SMIM19, GCGR, ALKBH5, TRIM65, PSME2,
SLC6A9, PRICKLE3, PGF, DNAJC21, PRR15, CLPSL2, DHTKD1, FOXR2, FNDC10, DENND2C, PRODH2, UBE2Q1, CXCR6, ATG2A, SLC39A8, SEPTIN6, FZD9, STPG4, RPS13, SPINK5, OLIG2, GSTO2, MAPKAPK2, SLC9D1, PIGW,
TSPAN12, ZCCHC2, SNIP1, CLEC6A, SERPINH1, HOXA9, GRHPR, RABL2A, SLC4A2, CCT3, ANGPTL1, RND1, IFITM5, ADAMTS14, CECR2, OARD1, FAM163A, NLRC3, ABCC10, SNCG, AZGP1, PLA2G5, UNC13C, ADPRHL1, CCDC22,
CRYBB1, TIMP4, FBF1, WRAP53, BHLHA9, DRAM2, MOAP1, AMPD2, LATS1, CBLN1, KRT8, CROT, SHARPIN, NOTUM, CA5B, ANAPC11, GHR, RHBDL2, RBKS, DLX5, PRPH, TXNL4A, HECW1, CDHR5, ST6GALNAC1,
MRGPRX1, MAMDC2, SMG9, FZD5, DGCR2, LCMT2, PRR29, SASH3, SLC7A10, BOLA3, BCL9L, HS6ST1, MAP7D3, LAMTOR2, LAX1, HORMAD2, PLSCR3, AP5Z1, GEMIN7, MRM1, OPTN, PRKD1, ZNF358, SMYD1, SYTL1,
RBM8A, PCTP, UBE2B, PLK1, NCS1, SAMD10, WDR44, TNNT3, ASIC5, KLK8, PAX4, GOLT1B, KCNJ10, JADE1, MOB2, MAFG, RERE, MPHOSPH6, ELMOD2, GGCT, DDX51, HSPA12B, MME, TIE1, CIT,
RMI1, DYDC1, UACA, ZFP36L2, PLXNA1, RAD1, DDI2, CCDC8, ELOVL1, TNFRSF21, LRRCC1, CDYL, KCNN3, SPDYA, ULK4, SPAG9, BORCS6, ANTXR1, PLCD1, ETFA, NPPC, IL12RB1, MED12, PMVK, TBC1D31,
PHPT1, MAPKAPK3, PKLR, OSBPL6, ZNF711, RUNDC3B, KCNJ14, ABCA1, NUPR2, ABCC4, ERAL1, DSCC1, DCP2, ALDH18A1, HEPH, SLA2, EIF4E3, CNOT4, LIG1, SLC25A33, SCNN1B, NAGPA
